# Gamma carboxylation, hypusinylation, hydroxylation, and arylsulfatase activation

Organism: Rattus norvegicus
Source: Reactome, Enrichment Map gene sets
Note: members projected from human orthologs

Genes (53):
- Arsa (arylsulfatase A)
- Arsb (arylsulfatase B)
- Arsg (arylsulfatase G)
- Arsi (arylsulfatase family, member I)
- Arsj (arylsulfatase family, member J)
- Arsk (arylsulfatase family, member K)
- Arsl (arylsulfatase L)
- Bglap (bone gamma-carboxyglutamate protein)
- Dhps (deoxyhypusine synthase)
- Dohh (deoxyhypusine hydroxylase)
- Dph5 (diphthamide biosynthesis 5)
- Dph6 (diphthamine biosynthesis 6)
- Drg1 (developmentally regulated GTP binding protein 1)
- Drg2 (developmentally regulated GTP binding protein 2)
- Eef2 (eukaryotic translation elongation factor 2)
- Eif5a (eukaryotic translation initiation factor 5A)
- Eif5a2 (eukaryotic translation initiation factor 5A2)
- Etf1 (eukaryotic translation termination factor 1)
- F10 (coagulation factor X)
- F2 (coagulation factor II, thrombin)
- F7 (coagulation factor VII)
- F8 (coagulation factor VIII)
- F9 (coagulation factor IX)
- Fn3k (fructosamine 3 kinase)
- Fn3krp (fructosamine-3-kinase-related protein)
- Furin (furin (paired basic amino acid cleaving enzyme))
- Gas6 (growth arrest specific 6)
- Ggcx (gamma-glutamyl carboxylase)
- Icmt (isoprenylcysteine carboxyl methyltransferase)
- Jmjd4 (jumonji domain containing 4)
- Jmjd6 (jumonji domain containing 6, arginine demethylase and lysine hydroxylase)
- Jmjd7 (jumonji domain containing 7)
- Kdm8 (lysine demethylase 8)
- Ogfod1 (2-oxoglutarate and iron-dependent oxygenase domain containing 1)
- Proc (protein C, inactivator of coagulation factors Va and VIIIa)
- Pros1 (protein S)
- Proz (protein Z, vitamin K-dependent plasma glycoprotein)
- Rccd1 (RCC1 domain containing 1)
- Riox1 (ribosomal oxygenase 1)
- Riox2 (ribosomal oxygenase 2)
- Rpl27a (ribosomal protein L27A)
- Rpl27al3 (ribosomal protein L27A like 3)
- Rpl8 (ribosomal protein L8)
- Rps23 (ribosomal protein S23)
- Rps6 (ribosomal protein S6)
- Rwdd1 (RWD domain containing 1)
- Sts (steroid sulfatase)
- Sumf1 (sulfatase modifying factor 1)
- Sumf2 (sulfatase modifying factor 2)
- Tpst1 (tyrosylprotein sulfotransferase 1)
- Tpst2 (tyrosylprotein sulfotransferase 2)
- U2af2 (U2 small nuclear RNA auxiliary factor 2)
- Zc3h15 (zinc finger CCCH-type containing 15)

Identifier: R-RNO-163841.1
